Organism: Homo sapiens
Source: miEAA, TransmiR Transcription factors precursor

microRNAs (705):
hsa-let-7a-2, hsa-let-7a-3, hsa-let-7b, hsa-let-7c, hsa-mir-100, hsa-mir-101-2, hsa-mir-10392, hsa-mir-10393, hsa-mir-10396a, hsa-mir-10398, hsa-mir-10399, hsa-mir-103a-2, hsa-mir-10400, hsa-mir-10523, hsa-mir-10526, hsa-mir-106b, hsa-mir-10a, hsa-mir-11399, hsa-mir-11401, hsa-mir-1178, hsa-mir-1180, hsa-mir-1183, hsa-mir-1184-1, hsa-mir-1184-2, hsa-mir-1184-3,
hsa-mir-1200, hsa-mir-1204, hsa-mir-1205, hsa-mir-1206, hsa-mir-1207, hsa-mir-12114, hsa-mir-12119, hsa-mir-12121, hsa-mir-12124, hsa-mir-12127, hsa-mir-12132, hsa-mir-1224, hsa-mir-1225, hsa-mir-1226, hsa-mir-1229, hsa-mir-1231, hsa-mir-1233-1, hsa-mir-1234, hsa-mir-1236, hsa-mir-1237, hsa-mir-1238, hsa-mir-1243, hsa-mir-1244-1, hsa-mir-1248, hsa-mir-1252,
hsa-mir-1253, hsa-mir-1255a, hsa-mir-1255b-2, hsa-mir-125b-1, hsa-mir-125b-2, hsa-mir-1271, hsa-mir-1273c, hsa-mir-1273h, hsa-mir-1277, hsa-mir-1278, hsa-mir-128-1, hsa-mir-1282, hsa-mir-1284, hsa-mir-1285-1, hsa-mir-1286, hsa-mir-1287, hsa-mir-1289-1, hsa-mir-1289-2, hsa-mir-129-2, hsa-mir-1290, hsa-mir-1292, hsa-mir-1293, hsa-mir-1296, hsa-mir-1301, hsa-mir-1302-10,
hsa-mir-1302-11, hsa-mir-1302-2, hsa-mir-1302-3, hsa-mir-1302-5, hsa-mir-1303, hsa-mir-1306, hsa-mir-1307, hsa-mir-130b, hsa-mir-132, hsa-mir-1343, hsa-mir-138-1, hsa-mir-140, hsa-mir-141, hsa-mir-146b, hsa-mir-148a, hsa-mir-148b, hsa-mir-149, hsa-mir-151a, hsa-mir-153-1, hsa-mir-153-2, hsa-mir-1537, hsa-mir-1538, hsa-mir-1539, hsa-mir-15a, hsa-mir-16-1,
hsa-mir-17, hsa-mir-181a-2, hsa-mir-181b-2, hsa-mir-181c, hsa-mir-181d, hsa-mir-1825, hsa-mir-183, hsa-mir-185, hsa-mir-188, hsa-mir-18a, hsa-mir-1908, hsa-mir-191, hsa-mir-1913, hsa-mir-1914, hsa-mir-1915, hsa-mir-192, hsa-mir-193a, hsa-mir-194-2, hsa-mir-196a-2, hsa-mir-1976, hsa-mir-198, hsa-mir-19a, hsa-mir-19b-1, hsa-mir-200a, hsa-mir-200b,
hsa-mir-200c, hsa-mir-203a, hsa-mir-203b, hsa-mir-2052, hsa-mir-2054, hsa-mir-20a, hsa-mir-21, hsa-mir-210, hsa-mir-2110, hsa-mir-2116, hsa-mir-212, hsa-mir-218-1, hsa-mir-22, hsa-mir-223, hsa-mir-23a, hsa-mir-24-2, hsa-mir-2467, hsa-mir-25, hsa-mir-26a-2, hsa-mir-26b, hsa-mir-27a, hsa-mir-28, hsa-mir-2861, hsa-mir-2909, hsa-mir-301a,
hsa-mir-301b, hsa-mir-3064, hsa-mir-31, hsa-mir-3116-1, hsa-mir-3117, hsa-mir-3120, hsa-mir-3121, hsa-mir-3122, hsa-mir-3125, hsa-mir-3127, hsa-mir-3128, hsa-mir-3129, hsa-mir-3132, hsa-mir-3134, hsa-mir-3136, hsa-mir-3137, hsa-mir-3139, hsa-mir-3140, hsa-mir-3150a, hsa-mir-3155a, hsa-mir-3157, hsa-mir-3158-1, hsa-mir-3160-1, hsa-mir-3161, hsa-mir-3162,
hsa-mir-3163, hsa-mir-3165, hsa-mir-3170, hsa-mir-3173, hsa-mir-3174, hsa-mir-3175, hsa-mir-3176, hsa-mir-3177, hsa-mir-3179-1, hsa-mir-3179-2, hsa-mir-3179-3, hsa-mir-3179-4, hsa-mir-3180-1, hsa-mir-3180-2, hsa-mir-3181, hsa-mir-3183, hsa-mir-3188, hsa-mir-3189, hsa-mir-3192, hsa-mir-3193, hsa-mir-3197, hsa-mir-3199-2, hsa-mir-3200, hsa-mir-3202-2, hsa-mir-320a,
hsa-mir-320b-1, hsa-mir-320b-2, hsa-mir-320e, hsa-mir-326, hsa-mir-330, hsa-mir-338, hsa-mir-339, hsa-mir-33a, hsa-mir-33b, hsa-mir-340, hsa-mir-345, hsa-mir-3529, hsa-mir-3609, hsa-mir-3613, hsa-mir-3618, hsa-mir-3619, hsa-mir-362, hsa-mir-3621, hsa-mir-3646, hsa-mir-3648-2, hsa-mir-3649, hsa-mir-3651, hsa-mir-3652, hsa-mir-3654, hsa-mir-3657,
hsa-mir-3662, hsa-mir-3666, hsa-mir-3677, hsa-mir-3678, hsa-mir-3680-1, hsa-mir-3680-2, hsa-mir-3684, hsa-mir-3686, hsa-mir-3688-2, hsa-mir-3691, hsa-mir-3692, hsa-mir-375, hsa-mir-378a, hsa-mir-378d-2, hsa-mir-3909, hsa-mir-3917, hsa-mir-3922, hsa-mir-3935, hsa-mir-3936, hsa-mir-3939, hsa-mir-3941, hsa-mir-3942, hsa-mir-3944, hsa-mir-3960, hsa-mir-3972,
hsa-mir-423, hsa-mir-425, hsa-mir-4254, hsa-mir-4256, hsa-mir-4257, hsa-mir-4258, hsa-mir-4260, hsa-mir-4263, hsa-mir-4266, hsa-mir-4267, hsa-mir-4269, hsa-mir-4285, hsa-mir-4287, hsa-mir-429, hsa-mir-4306, hsa-mir-4315-1, hsa-mir-4315-2, hsa-mir-4316, hsa-mir-4320, hsa-mir-4326, hsa-mir-4418, hsa-mir-4420, hsa-mir-4425, hsa-mir-4433b, hsa-mir-4434,
hsa-mir-4436b-1, hsa-mir-4437, hsa-mir-4438, hsa-mir-4440, hsa-mir-4441, hsa-mir-4444-2, hsa-mir-4448, hsa-mir-4449, hsa-mir-4453, hsa-mir-4457, hsa-mir-4458, hsa-mir-4466, hsa-mir-4467, hsa-mir-4469, hsa-mir-4470, hsa-mir-4473, hsa-mir-4474, hsa-mir-4485, hsa-mir-4488, hsa-mir-4489, hsa-mir-449a, hsa-mir-449b, hsa-mir-449c, hsa-mir-4500, hsa-mir-4505,
hsa-mir-4511, hsa-mir-4512, hsa-mir-4514, hsa-mir-4515, hsa-mir-4516, hsa-mir-4519, hsa-mir-4521, hsa-mir-4522, hsa-mir-4523, hsa-mir-4525, hsa-mir-4526, hsa-mir-4530, hsa-mir-4531, hsa-mir-4533, hsa-mir-4536-1, hsa-mir-4536-2, hsa-mir-454, hsa-mir-455, hsa-mir-4633, hsa-mir-4639, hsa-mir-4640, hsa-mir-4642, hsa-mir-4644, hsa-mir-4647, hsa-mir-4648,
hsa-mir-4651, hsa-mir-4654, hsa-mir-4655, hsa-mir-4656, hsa-mir-4657, hsa-mir-4659a, hsa-mir-4664, hsa-mir-4666a, hsa-mir-4667, hsa-mir-4668, hsa-mir-4669, hsa-mir-4671, hsa-mir-4672, hsa-mir-4673, hsa-mir-4674, hsa-mir-4676, hsa-mir-4677, hsa-mir-4684, hsa-mir-4687, hsa-mir-4688, hsa-mir-4695, hsa-mir-4701, hsa-mir-4706, hsa-mir-4707, hsa-mir-4708,
hsa-mir-4709, hsa-mir-4710, hsa-mir-4717, hsa-mir-4720, hsa-mir-4721, hsa-mir-4723, hsa-mir-4724, hsa-mir-4726, hsa-mir-4731, hsa-mir-4733, hsa-mir-4734, hsa-mir-4736, hsa-mir-4738, hsa-mir-4740, hsa-mir-4741, hsa-mir-4742, hsa-mir-4744, hsa-mir-4745, hsa-mir-4747, hsa-mir-4749, hsa-mir-4750, hsa-mir-4751, hsa-mir-4756, hsa-mir-4761, hsa-mir-4762,
hsa-mir-4763, hsa-mir-4767, hsa-mir-4771-1, hsa-mir-4771-2, hsa-mir-4773-1, hsa-mir-4774, hsa-mir-4775, hsa-mir-4779, hsa-mir-4781, hsa-mir-4782, hsa-mir-4783, hsa-mir-4793, hsa-mir-4794, hsa-mir-4796, hsa-mir-4799, hsa-mir-4801, hsa-mir-4804, hsa-mir-484, hsa-mir-491, hsa-mir-5003, hsa-mir-5004, hsa-mir-5006, hsa-mir-5008, hsa-mir-500a, hsa-mir-500b,
hsa-mir-501, hsa-mir-5010, hsa-mir-502, hsa-mir-5047, hsa-mir-5087, hsa-mir-5091, hsa-mir-5092, hsa-mir-5093, hsa-mir-5190, hsa-mir-5193, hsa-mir-532, hsa-mir-548a-3, hsa-mir-548ac, hsa-mir-548ad, hsa-mir-548ag-2, hsa-mir-548aq, hsa-mir-548ar, hsa-mir-548at, hsa-mir-548au, hsa-mir-548aw, hsa-mir-548b, hsa-mir-548bb, hsa-mir-548c, hsa-mir-548d-1, hsa-mir-548e,
hsa-mir-548f-1, hsa-mir-548k, hsa-mir-548n, hsa-mir-548o-2, hsa-mir-548p, hsa-mir-548s, hsa-mir-548t, hsa-mir-548u, hsa-mir-548v, hsa-mir-550a-1, hsa-mir-550a-2, hsa-mir-550a-3, hsa-mir-551b, hsa-mir-554, hsa-mir-556, hsa-mir-5571, hsa-mir-558, hsa-mir-5580, hsa-mir-5582, hsa-mir-5585, hsa-mir-5587, hsa-mir-5589, hsa-mir-559, hsa-mir-561, hsa-mir-562,
hsa-mir-567, hsa-mir-568, hsa-mir-5682, hsa-mir-5687, hsa-mir-569, hsa-mir-5690, hsa-mir-5692c-2, hsa-mir-5695, hsa-mir-5696, hsa-mir-5697, hsa-mir-5700, hsa-mir-5704, hsa-mir-5706, hsa-mir-5707, hsa-mir-574, hsa-mir-580, hsa-mir-581, hsa-mir-582, hsa-mir-583, hsa-mir-584, hsa-mir-586, hsa-mir-590, hsa-mir-593, hsa-mir-595, hsa-mir-601,
hsa-mir-604, hsa-mir-607, hsa-mir-6070, hsa-mir-6076, hsa-mir-6077, hsa-mir-6079, hsa-mir-608, hsa-mir-6080, hsa-mir-6084, hsa-mir-6089-1, hsa-mir-6089-2, hsa-mir-612, hsa-mir-6124, hsa-mir-613, hsa-mir-6132, hsa-mir-6133, hsa-mir-615, hsa-mir-616, hsa-mir-619, hsa-mir-620, hsa-mir-621, hsa-mir-623, hsa-mir-625, hsa-mir-626, hsa-mir-628,
hsa-mir-629, hsa-mir-635, hsa-mir-636, hsa-mir-637, hsa-mir-639, hsa-mir-640, hsa-mir-644a, hsa-mir-646, hsa-mir-647, hsa-mir-648, hsa-mir-6501, hsa-mir-6505, hsa-mir-6506, hsa-mir-6508, hsa-mir-6509, hsa-mir-6510, hsa-mir-6511a-1, hsa-mir-6511b-1, hsa-mir-6512, hsa-mir-6513, hsa-mir-6514, hsa-mir-6515, hsa-mir-6516, hsa-mir-6529, hsa-mir-657,
hsa-mir-658, hsa-mir-659, hsa-mir-660, hsa-mir-661, hsa-mir-664a, hsa-mir-664b, hsa-mir-6716, hsa-mir-6721, hsa-mir-6726, hsa-mir-6730, hsa-mir-6731, hsa-mir-6732, hsa-mir-6734, hsa-mir-6736, hsa-mir-6737, hsa-mir-6739, hsa-mir-6741, hsa-mir-6743, hsa-mir-6746, hsa-mir-6747, hsa-mir-675, hsa-mir-6751, hsa-mir-6754, hsa-mir-6755, hsa-mir-6757,
hsa-mir-6758, hsa-mir-6759, hsa-mir-676, hsa-mir-6761, hsa-mir-6762, hsa-mir-6763, hsa-mir-6766, hsa-mir-6769a, hsa-mir-6770-1, hsa-mir-6770-3, hsa-mir-6772, hsa-mir-6773, hsa-mir-6774, hsa-mir-6775, hsa-mir-6776, hsa-mir-6777, hsa-mir-6779, hsa-mir-6780b, hsa-mir-6782, hsa-mir-6783, hsa-mir-6784, hsa-mir-6785, hsa-mir-6786, hsa-mir-6787, hsa-mir-6791,
hsa-mir-6792, hsa-mir-6796, hsa-mir-6797, hsa-mir-6799, hsa-mir-6800, hsa-mir-6802, hsa-mir-6803, hsa-mir-6804, hsa-mir-6805, hsa-mir-6809, hsa-mir-6810, hsa-mir-6811, hsa-mir-6813, hsa-mir-6814, hsa-mir-6816, hsa-mir-6818, hsa-mir-6819, hsa-mir-6821, hsa-mir-6823, hsa-mir-6824, hsa-mir-6825, hsa-mir-6826, hsa-mir-6827, hsa-mir-6829, hsa-mir-6831,
hsa-mir-6832, hsa-mir-6833, hsa-mir-6834, hsa-mir-6835, hsa-mir-6836, hsa-mir-6837, hsa-mir-6838, hsa-mir-6839, hsa-mir-6842, hsa-mir-6844, hsa-mir-6846, hsa-mir-6848, hsa-mir-6849, hsa-mir-6851, hsa-mir-6852, hsa-mir-6854, hsa-mir-6855, hsa-mir-6856, hsa-mir-6857, hsa-mir-6858, hsa-mir-6859-1, hsa-mir-6859-3, hsa-mir-6862-1, hsa-mir-6862-2, hsa-mir-6863,
hsa-mir-6864, hsa-mir-6865, hsa-mir-6867, hsa-mir-6868, hsa-mir-6869, hsa-mir-6870, hsa-mir-6871, hsa-mir-6872, hsa-mir-6873, hsa-mir-6874, hsa-mir-6875, hsa-mir-6876, hsa-mir-6877, hsa-mir-6878, hsa-mir-6879, hsa-mir-6882, hsa-mir-6883, hsa-mir-6887, hsa-mir-6888, hsa-mir-6889, hsa-mir-6892, hsa-mir-6893, hsa-mir-7-3, hsa-mir-7107, hsa-mir-7109,
hsa-mir-711, hsa-mir-7110, hsa-mir-7112, hsa-mir-7114, hsa-mir-7150, hsa-mir-7155, hsa-mir-7160, hsa-mir-7161, hsa-mir-744, hsa-mir-7515, hsa-mir-760, hsa-mir-762, hsa-mir-765, hsa-mir-7706, hsa-mir-7843, hsa-mir-7844, hsa-mir-7845, hsa-mir-7851, hsa-mir-7855, hsa-mir-7976, hsa-mir-7978, hsa-mir-8054, hsa-mir-8055, hsa-mir-8059, hsa-mir-8064,
hsa-mir-8066, hsa-mir-8073, hsa-mir-8075, hsa-mir-8077, hsa-mir-8082, hsa-mir-8085, hsa-mir-8086, hsa-mir-873, hsa-mir-876, hsa-mir-877, hsa-mir-887, hsa-mir-9-2, hsa-mir-921, hsa-mir-922, hsa-mir-92a-1, hsa-mir-92b, hsa-mir-93, hsa-mir-933, hsa-mir-937, hsa-mir-938, hsa-mir-939, hsa-mir-940, hsa-mir-943, hsa-mir-95, hsa-mir-96,
hsa-mir-9851, hsa-mir-9898, hsa-mir-9899, hsa-mir-9986, hsa-mir-99a

microRNA set: TFAP4
